# CDKL2 (cyclin dependent kinase like 2)

Organism: Homo sapiens
Source: KEA3, HIPPIE library
Content: binding partners from HIPPIE

Interacting proteins (9):
- KRTAP11-1 (keratin associated protein 11-1)
- RNF123 (ring finger protein 123)
- CDKL2 (cyclin dependent kinase like 2)
- HSP90AA1 (heat shock protein 90 alpha family class A member 1)
- CDK14 (cyclin dependent kinase 14)
- CDC37 (cell division cycle 37, HSP90 cochaperone)
- FRY (FRY microtubule binding protein)
- APP (amyloid beta precursor protein)
- CBL (Cbl proto-oncogene)
